Term: Ewing sarcoma
Species: Homo sapiens
Database: DISEASES (Jensen lab), knowledge channel; confidence from 1 to 5
Description: A connective tissue cancer that has material basis in neural crest cells derives from undeveloped, undifferentiated neuroectoderm.
Identifier: DOID:3369
Synonyms: ES; Ewing's family localized tumor; Ewing's Sarcoma; Ewing's sarcoma/peripheral primitive neuroectodermal tumor; Ewing's Tumor; Ewings sarcoma
Parent terms: is a sarcoma; is a connective tissue cancer

Genes annotated directly: confidence 5, MedlinePlus (8):
ABCB7, ERG, ETV1, ETV4, EWSR1, FEV, FLI1, FUS
